Gene set: Accelerated Atherosclerosis
Species: Homo sapiens
Database: Harmonizome dataset DisGeNET Gene-Phenotype Associations
Link: https://www.disgenet.org/browser/0/1/0/C1849618
Set type: phenotype
Association: gene-phenotype associations curated from genetic association studies
Measurement: genetic association by data aggregation from genome-wide association and other genetic association studies

Genes (7):
- ABCA1 (ATP binding cassette subfamily A member 1)
- ABCC6 (ATP binding cassette subfamily C member 6)
- APOE (apolipoprotein E)
- CYP7A1 (cytochrome P450 family 7 subfamily A member 1)
- LMNA (lamin A/C)
- XYLT1 (xylosyltransferase 1)
- XYLT2 (xylosyltransferase 2)
